GO term: axon hillock
Species: Homo sapiens
Database: Gene Ontology annotations
Description: Portion of the neuronal cell soma from which the axon originates.
Identifier: GO:0043203
Parent terms: is a cellular anatomical structure; part of axon; part of neuronal cell body
Aspect: cellular component
Evidence codes: IBA biological aspect of ancestor; IEA electronic annotation; ISS sequence or structural similarity

Genes annotated directly (2):
- MAP2 (microtubule associated protein 2): is active in, IBA | located in, ISS (part of hippocampal neuron); ISS (part of hippocampal neuron; part of sensory neuron of dorsal root ganglion); ISS (part of sensory neuron of dorsal root ganglion); IEA
- SPTBN4 (spectrin beta, non-erythrocytic 4): located in, ISS; IEA

Genes annotated directly: located in, IEA (4):
- PRKCZ (protein kinase C zeta)
- NDEL1 (nudE neurodevelopment protein 1 like 1)
- SERPINF1 (serpin family F member 1)
- TPX2 (TPX2 microtubule nucleation factor)
